Organism: Drosophila melanogaster
Source: Gene Ontology annotations
Aspect: cellular component
Evidence codes: IBA biological aspect of ancestor; ISS sequence or structural similarity

Genes annotated directly (3):
- Dpm2 (Dolichyl-phosphate mannosyltransferase subunit 2): part of, ISS; IBA
- Dpm3 (Dolichyl-phosphate mannosyltransferase subunit 3): part of, ISS; IBA
- Dpm1 (Dolichyl-phosphate mannosyltransferase subunit 1): part of, ISS

GO term: dolichol-phosphate-mannose synthase complex
A protein complex that possesses dolichyl-phosphate beta-D-mannosyltransferase activity; contains a catalytic subunit, a regulatory subunit, and a third subunit that stabilizes the complex. In human and several other metazoa, the subunits are named DPM1, DPM2 and DPM3, respectively.
Identifier: GO:0033185
Synonyms: dolichyl-phosphate beta-D-mannosyltransferase complex; DPM synthase complex
Parent terms: is a mannosyltransferase complex
